Organism: Homo sapiens
Source: DisGeNET, curated associations
Class: Neoplastic Process

Associated genes (12):
- AKT1 (AKT serine/threonine kinase 1): score 0.30; CTD; 1 papers
- ALAD (aminolevulinate dehydratase): score 0.30; CTD; 1 papers
- CST3 (cystatin C): score 0.30; CTD; 1 papers
- CSTB (cystatin B): score 0.30; CTD; 1 papers
- CTSL (cathepsin L): score 0.30; CTD; 1 papers
- HES1 (hes family bHLH transcription factor 1): score 0.30; CTD; 1 papers
- NF2 (NF2, moesin-ezrin-radixin like (MERLIN) tumor suppressor): score 0.30; CTD; 1 papers
- PGR (progesterone receptor): score 0.30; CTD; 3 papers
- PTEN (phosphatase and tensin homolog): score 0.30; CTD; 1 papers
- SMO (smoothened, frizzled class receptor): score 0.30; CTD; 1 papers
- MLLT10 (MLLT10 histone lysine methyltransferase DOT1L cofactor): score 0.30; CTD; 1 papers
- BAP1 (BRCA1 associated deubiquitinase 1): score 0.30; CTD; 1 papers

Disease: Hemangioblastic Meningioma
UMLS: C0334609
